Organism: Danio rerio
Source: Gene Ontology annotations
Aspect: molecular function
Evidence codes: IBA biological aspect of ancestor; IDA direct assay; IEA electronic annotation; ISS sequence or structural similarity

Genes annotated directly (2):
- slc16a10 (solute carrier family 16 member 10): enables, ISS
- slc16a2 (solute carrier family 16 member 2): enables, IDA PMID:31436139; IBA; IEA

GO term: thyroid hormone transmembrane transporter activity
Enables the transfer of thyroid hormones from one side of a membrane to the other. Thyroid hormone are any of the compounds secreted by the thyroid gland, largely thyroxine and triiodothyronine.
Identifier: GO:0015349
Parent terms: is a secondary active transmembrane transporter activity
